Gene set: LINC01785
Species: Homo sapiens
Database: Enrichr library lncHUB lncRNA Co-Expression
Set type: genes whose expression correlates most with the named gene across public RNA-seq samples
Resource: https://amp.pharm.mssm.edu/lnchub/

Genes (100):
- RBFOX1 (RNA binding fox-1 homolog 1)
- BSN (bassoon presynaptic cytomatrix protein)
- ZNF404 (zinc finger protein 404)
- STX1B (syntaxin 1B)
- VSNL1 (visinin like 1)
- PRKAR1B (protein kinase cAMP-dependent type I regulatory subunit beta)
- HPCAL4 (hippocalcin like 4)
- PRRT1 (proline rich transmembrane protein 1)
- KIF5A (kinesin family member 5A)
- NRGN (neurogranin)
- DDN (dendrin)
- FAM153B (family with sequence similarity 153 member B)
- HTR5A (5-hydroxytryptamine receptor 5A)
- DIRAS3 (DIRAS family GTPase 3)
- RTN1 (reticulon 1)
- NPPB (natriuretic peptide B)
- SLC12A8 (solute carrier family 12 member 8)
- NOL4 (nucleolar protein 4)
- HTR2A (5-hydroxytryptamine receptor 2A)
- TAGLN3 (transgelin 3)
- TPH1 (tryptophan hydroxylase 1)
- CTAGE1 (cutaneous T cell lymphoma-associated antigen 1)
- NCDN (neurochondrin)
- ARHGDIG (Rho GDP dissociation inhibitor gamma)
- SLC12A5 (solute carrier family 12 member 5)
- RGS7BP (regulator of G protein signaling 7 binding protein)
- NAPB (NSF attachment protein beta)
- SYT1 (synaptotagmin 1)
- CCK (cholecystokinin)
- WDR7 (WD repeat domain 7)
- SLC1A2 (solute carrier family 1 member 2)
- DEUP1 (deuterosome assembly protein 1)
- SNAP91 (synaptosome associated protein 91)
- DLG2 (discs large MAGUK scaffold protein 2)
- GRM3 (glutamate metabotropic receptor 3)
- ZFP30 (ZFP30 zinc finger protein)
- TMEM196 (transmembrane protein 196)
- SYN2 (synapsin II)
- SMIM43 (small integral membrane protein 43)
- SCN2B (sodium voltage-gated channel beta subunit 2)
- SLC4A10 (solute carrier family 4 member 10)
- DNAJC6 (DnaJ heat shock protein family (Hsp40) member C6)
- TPPP (tubulin polymerization promoting protein)
- SULT4A1 (sulfotransferase family 4A member 1)
- SCN2A (sodium voltage-gated channel alpha subunit 2)
- CAMKV (CaM kinase like vesicle associated)
- MYT1L (myelin transcription factor 1 like)
- AGBL4 (AGBL carboxypeptidase 4)
- TKTL1 (transketolase like 1)
- RGS7 (regulator of G protein signaling 7)
- SNAP25 (synaptosome associated protein 25)
- KCNA4 (potassium voltage-gated channel subfamily A member 4)
- OTP (orthopedia homeobox)
- GRIN1 (glutamate ionotropic receptor NMDA type subunit 1)
- RPRM (reprimo, TP53 dependent G2 arrest mediator homolog)
- AMPH (amphiphysin)
- KCNA1 (potassium voltage-gated channel subfamily A member 1)
- CA11 (carbonic anhydrase 11 (inactive))
- PHYHIP (phytanoyl-CoA 2-hydroxylase interacting protein)
- HSD3B1 (hydroxy-delta-5-steroid dehydrogenase, 3 beta- and steroid delta-isomerase 1)
- GPC5 (glypican 5)
- RAB3A (RAB3A, member RAS oncogene family)
- CALB2 (calbindin 2)
- CHN1 (chimerin 1)
- CDH8 (cadherin 8)
- SLC6A7 (solute carrier family 6 member 7)
- PACSIN1 (protein kinase C and casein kinase substrate in neurons 1)
- SLC17A7 (solute carrier family 17 member 7)
- ATG9B (autophagy related 9B)
- CACNG8 (calcium voltage-gated channel auxiliary subunit gamma 8)
- CHD5 (chromodomain helicase DNA binding protein 5)
- ZNF781 (zinc finger protein 781 (pseudogene))
- CYP46A1 (cytochrome P450 family 46 subfamily A member 1)
- PHF24 (PHD finger protein 24)
- FBXL16 (F-box and leucine rich repeat protein 16)
- NOS3 (nitric oxide synthase 3)
- DNM1 (dynamin 1)
- SDHAF4 (succinate dehydrogenase complex assembly factor 4)
- TEX28 (testis expressed 28)
- CREG2 (cellular repressor of E1A stimulated genes 2)
- ACTBL2 (actin beta like 2)
- VAMP2 (vesicle associated membrane protein 2)
- CAMK2A (calcium/calmodulin dependent protein kinase II alpha)
- CABP1 (calcium binding protein 1)
- SNCB (synuclein beta)
- CNKSR2 (connector enhancer of kinase suppressor of Ras 2)
- ZNF723 (zinc finger protein 723)
- MAGEE1 (MAGE family member E1)
- ADRA1B (adrenoceptor alpha 1B)
- RSPO1 (R-spondin 1)
- KCNJ4 (potassium inwardly rectifying channel subfamily J member 4)
- CTIF (cap binding complex dependent translation initiation factor)
- PNMA2 (PNMA family member 2)
- KCNS2 (potassium voltage-gated channel modifier subfamily S member 2)
- SYN1 (synapsin I)
- DLG4 (discs large MAGUK scaffold protein 4)
- PTPN5 (protein tyrosine phosphatase non-receptor type 5)
- TMEM151A (transmembrane protein 151A)
- SYNPR (synaptoporin)
- FRMPD4 (FERM and PDZ domain containing 4)
